Organism: Homo sapiens
Source: Harmonizome dataset GO Molecular Function Annotations
Set type: molecular function
Association: gene-molecular function associations from curated gene annotations
Measurement: association by literature curation

Genes (14):
- CCL5 (C-C motif chemokine ligand 5)
- ANGPT4 (angiopoietin 4)
- NRG3 (neuregulin 3)
- AFAP1L2 (actin filament associated protein 1 like 2)
- EGF (epidermal growth factor)
- PAK2 (p21 (RAC1) activated kinase 2)
- GREM1 (gremlin 1, DAN family BMP antagonist)
- NRG1 (neuregulin 1)
- GHRL (ghrelin and obestatin prepropeptide)
- CD24 (CD24 molecule)
- ABI1 (abl interactor 1)
- GAS6 (growth arrest specific 6)
- ERBB3 (erb-b2 receptor tyrosine kinase 3)
- ERCC6 (ERCC excision repair 6, chromatin remodeling factor)

Set: protein tyrosine kinase activator activity
Increases the activity of a protein tyrosine kinase, an enzyme which phosphorylates a tyrosyl phenolic group on a protein. (Gene Ontology, GO_0030296)
Link: http://amigo.geneontology.org/amigo/term/GO:0030296
